Organism: Homo sapiens
Source: Harmonizome dataset HMDB Metabolites of Enzymes
Set type: metabolite
Association: protein-metabolite associations by manual literature curation
Measurement: association by literature curation

Genes (77):
LCAT, PLSCR3, LPCAT2, ATP8B3, PLSCR2, BDH1, LRAT, PLA2G2C, PLA2G1B, ATP10D, PLA2G4E, APOA5, PLSCR5, PLA2G3, PLA2G2D, PCYT1A, PITPNA, ATP10A, PLSCR1, PLA2G4C, PLA2G4F, PCTP, ATP8B4, ATP8B1, PTDSS1,
PLD3, LPCAT3, PNPLA6, LPCAT1, PITPNM3, PITPNM2, ATP8A1, ABCB4, PLB1, ARFGAP1, PLA2G2F, CLC, PLA2G2E, PEMT, ATP10B, PLD4, PLA2G5, PLA2G6, MOGAT2, SCGB1A1, PLA2G2A, PLCD3, CHPT1, PLD2, PLA2G4A,
ATP8B2, ATP9A, PEBP4, PITPNB, ATP8A2, PLA2G4D, PLD6, SGMS1, CEPT1, ATP11B, CHKA, PITPNM1, SGMS2, PEBP1, PLA2G12A, LYPLA1, ATP11C, PLSCR4, PLA2G4B, PCYT1B, ATP11A, LYPLA2, PLD1, PLA2G10, PLA2G15,
PLTP, PLA2G12B

Gene set: PC(20:5(5Z,8Z,11Z,14Z,17Z)/22:6(4Z,7Z,10Z,13Z,16Z,19Z))
Link: http://www.hmdb.ca/metabolites/HMDB08518
